Organism: Homo sapiens
Source: ChEA3 tissue library, lung
Content: genes co-expressed with the factor in samples of this tissue

Co-expressed genes (300):
EZH2, SRPK1, MSH2, KIFC1, FANCA, CDCA8, RAD54L, FANCG, NCAPG2, RFC5, USP39, ANP32E, NCAPH, CENPU, RAD51AP1, NCAPD3, CEP85, MCM3, RRM2, IGF2BP3, UBE2T, TUBB, CIP2A, PSRC1, CTPS1,
RPIA, XPO5, NUF2, NUCLEOLIN, GMPS, INCENP, CDC45, RFC3, MELK, BUB1B, MCM10, ABCF1, ATAD2, HJURP, FBXO5, VARS1, BLM, UBE2S, TACC3, TMEM39B, SMG5, CDCA5, GTSE1, CDK2, BUB1,
UQCRH, DBF4, ORC1, DTL, PKMYT1, CDC25A, RAD18, HDAC2, CENPO, BRME1, PPAT, TRAIP, MAGOHB, UNG, SF3B4, TEDC2, HNRNPC, CDCA2, ZWINT, CDC6, HROB, HOXC11, SACK1D, PCGF6, KIF22,
DNMT1, PRCC, RAD54B, CLSPN, WDHD1, KIF2C, DDX27, USP10, EPOP, CDCA3, RPAP3, ATXN7L2, TYMS, CKAP2L, SART3, WRNIP1, UHRF1, PUS7, MCM6, NUSAP1, WASF1, IQGAP3, TICRR, HNRNPAB, DCLRE1B,
WDR4, ACTR3B, KCTD13, CDK8, LRPPRC, CKAP2, GBX2, CCDC18, DEPDC1B, PRIM1, TMEM201, RCC1, MCM7, DHX37, HSP90AB1, EIF3J, TRIM37, LMNB1, MSH6, SENP1, POLA1, CCDC137, FIP1L1, DDX31, SLC5A6,
CSTF3, BARD1, CLNS1A, RP11-22B23.1, PABIR2, DDN, IPO11, MYBL2, FBXO41, SUPT16H, NOP2, NOL11, UBE2C, RNGTT, CKS1B, LIN9, NUP155, TROAP, NELFCD, UPF3B, FANCB, THUMPD2, AURKB, DEK, LIG1,
OPA1, CAD, DNAJC11, SNRNP200, DDX46, DSCC1, POLR2D, TAF2, RMI1, CBX1, RNF216, CHTF18, PRRC2A, PSMD1, LARS2, HOXC10, TMSB15A, ANKRD63, POLE2, KIF18B, IGHMBP2, HNRNPA2B1, NOC2L, ALYREF, EXOSC3,
GAPDH, BYSL, PPAN, KIF15, CBX2, DAMA-236L13.20, FAM222B, TPX2, NDOR1, ARHGEF39, SMPD4, PAICS, STRAP, TWNK, LHX2, RRP1B, PRKDC, CHAF1A, NUP153, KREMEN2, MRGBP, KPNA2, NDC1, WDR3, NEMP1,
TFAP2A, POLR1B, TIMELESS, REXO4, CDC20, EXO1, C9orf40, SASS6, PDSS1, FEN1, QSOX2, THOP1, AHCTF1, SNRPA, MCM4, MYO19, R3HDM1, SUZ12, POLR3G, WBP11, DDX11, MCM2, CBARP, SULT4A1, EFTUD2,
WDR46, HDGF, ESPL1, ISYNA1, TCF19, SCML2, PTBP1, ASF1B, C1QL4, POC1A, UCK2, RPA1, ACYP1, TDG, ALG8, TTC27, MYBBP1A, DROSHA, TMEM106C, RRP9, DAP3, RACGAP1, KIF4B, MCIDAS, STIL,
VAX2, PRELID3A, OIP5, EIF2AK1, STAU1, PMS2, WDR70, PLK1, ERCC6L, PFDN6, TTK, CALR3, CCT4, PRTFDC1, PARP1, CDT1, TMEM79, SLBP, INTS7, TTLL4, RBM15, DENR, DLGAP5, SSX2IP, PRDM13,
OTUD6B, C2orf69, SMARCC1, CDYL, DNAJC9, NANOGNBP3, ZNF367, CEP128, RPS6KB2, INTS13, MAD2L1, PSMC3IP, ISL2, SLC16A1, GPR19, SPAG5, CCT3, TRMT10C, HAPLN2, PARPBP, PIAS4, WDR62, ARL6IP6, HOXD11, AC005307.3

Transcription factor: E2F3 (E2F transcription factor 3)
